Phenotype: increased histone H3-K9 dimethylation at heterochromatin domain during vegetative growth
Species: Schizosaccharomyces pombe
Database: PomBase single-locus phenotype annotations
Description: A cellular process phenotype observed in the vegetative growth phase of the life cycle in which the dimethylation of lysine at position 9 of histone H3 in one or more heterochromatin domains occurs to a greater extent than normal.
Identifier: FYPO:0006369
Synonyms: increased histone H3 K9 dimethylation at heterochromatin domain during vegetative growth; increased histone H3K9 dimethylation at heterochromatin domain during vegetative growth; increased histone H3K9me2 at heterochromatin domain during vegetative growth; increased histone lysine H3 K9 dimethylation at heterochromatin domain during vegetative growth
Parent terms: is a increased histone H3-K9 dimethylation during vegetative growth

Genes whose perturbation gives this phenotype (3):
- leo1 (RNA polymerase II-associated Paf1 complex protein Leo1): leo1delta (deletion, Chromatin immunoprecipitation experiment) PMID:29214404
- rpt4 (proteasome regulatory subunit Rpt4): rpt4-1 (amino_acid_mutation, Not assayed or wild type, Chromatin immunoprecipitation experiment) PMID:29214404
- rrp6 (exosome 3'-5' exoribonuclease subunit Rrp6): rrp6delta (deletion, Chromatin immunoprecipitation experiment) PMID:23151475; rrp6delta (deletion, Chromatin immunoprecipitation experiment) PMID:41316862
